Gene list: PMC9428610-Table 2.xlsx-Marker Genes final-ZBTB40 ZBTB40
Species: Homo sapiens
Database: Enrichr library Rummagene transcription factors
Study: PMC9428610
Set type: gene sets mined from supplementary tables of open-access papers
Resource: https://rummagene.com/

Genes (15):
PTPN4, ZFYVE9, GZMB, IPCEF1, CLEC10A, SNX9, FXYD7, GZMH, IL7R, MARCO, NCK2, CD19, SLAMF8, KLRG1, LMTK1
